spliceosomal tri-snRNP complex
Bos taurus, Gene Ontology annotations

A spliceosomal snRNP complex that is formed by the association of the U4/U6 (or U4atac/U6atac) snRNP with the U5 snRNP.

Identifier: GO:0097526
Parent terms: is a spliceosomal snRNP complex
Child terms with annotated genes: U4/U6 x U5 tri-snRNP complex (43)
Aspect: cellular component
Evidence codes: IBA biological aspect of ancestor

Genes annotated directly: part of, IBA (5):
- LSM4 (LSM4 homolog, U6 small nuclear RNA and mRNA degradation associated)
- SNRPG (small nuclear ribonucleoprotein polypeptide G)
- SNRPD1 (small nuclear ribonucleoprotein D1 polypeptide)
- LSM7 (LSM7 homolog, U6 small nuclear RNA and mRNA degradation associated)
- LOC107132556 (small nuclear ribonucleoprotein G-like)

Further genes annotated to more specific terms (39):
A0A3Q1M0D1, A0ABI0NQ32, Bos taurus (cattle) U4 spliceosomal RNA (ENSBTAG00000043625.2), Bos taurus (cattle) U4 spliceosomal RNA (ENSBTAG00000043625.3), Bos taurus (cattle) U4 spliceosomal RNA (ENSBTAG00000044452.3), Bos taurus (cattle) U4 spliceosomal RNA (ENSBTAG00000044452.4), Bos taurus (cattle) U4 spliceosomal RNA (ENSBTAG00000044700.2), Bos taurus (cattle) U4 spliceosomal RNA (ENSBTAG00000044700.3), DDX23, EFTUD2, F1ME11, LOC107132243, LOC112442112, LOC112442478, LOC112442676, LOC112444378, LOC112447595, LOC112448176, LOC112448641, LSM3, LSM5, LSM8, PAAF1, PRPF18, PRPF3,
PRPF31, PRPF4, PRPF6, SART1, SNRNP200, SNRNP40, SNRPB, SNRPD2, SNRPE, SNRPF, SNRPN, SNU13, TXNL4A, TXNL4B
